Gummiferin
Homo sapiens, DSigDB

Evidence: text mining of abstracts

Genes named with it (2):
- ATP8A2 (ATPase phospholipid transporting 8A2): PMID 20665263, 19800022, 22160850, 23136955, 21205213, 21868387
- WDTC1 (WD and tetratricopeptide repeats 1): PMID 20665263, 19800022, 22160850, 23136955, 21205213, 21868387
